myelin sheath abaxonal region
Homo sapiens, Harmonizome dataset COMPARTMENTS Curated Protein Localization Evidence Scores

The region of the myelin sheath furthest from the axon. (Gene Ontology, GO_0035748)

Set type: cellular component
Association: protein-cellular component associations by integrating evidence from manual literature curation
Measurement: association by literature curation

Genes (7):
SCRIB ITGB1 LLGL1 DLG1 EXOC4 PRKCZ CNP
